Organism: Homo sapiens
Source: Probes & Drugs

Targets (4):
- AXL (AXL receptor tyrosine kinase): biochemical pActivity 6.92
- FLT3 (fms related receptor tyrosine kinase 3): biochemical pActivity 6.5
- MERTK (MER proto-oncogene, tyrosine kinase): biochemical pActivity 8.36
- TYRO3 (TYRO3 protein tyrosine kinase): biochemical pActivity 6.66

Compound: UNC2541
